Organism: Mus musculus
Source: miEAA, miRWalk Pathways mature

microRNAs (8):
mmu-miR-340-5p, mmu-miR-223-3p, mmu-miR-19b-3p, mmu-miR-9-5p, mmu-miR-17-5p, mmu-miR-30e-5p, mmu-miR-301b-3p, mmu-miR-362-5p

microRNA set: mmu00770 Pantothenate and CoA biosynthesis
